Set: Dronabinol
Species: Homo sapiens
Database: Harmonizome dataset HMDB Metabolites of Enzymes
Link: http://www.hmdb.ca/metabolites/HMDB14613
Set type: metabolite
Association: protein-metabolite associations by manual literature curation
Measurement: association by literature curation

Genes (9):
- CYP1A1 (cytochrome P450 family 1 subfamily A member 1)
- ABCB1 (ATP binding cassette subfamily B member 1)
- CYP2A6 (cytochrome P450 family 2 subfamily A member 6)
- CYP2C19 (cytochrome P450 family 2 subfamily C member 19)
- ABCG2 (ATP binding cassette subfamily G member 2 (JR blood group))
- CYP2C9 (cytochrome P450 family 2 subfamily C member 9)
- CNR1 (cannabinoid receptor 1)
- PTGS1 (prostaglandin-endoperoxide synthase 1)
- CYP3A4 (cytochrome P450 family 3 subfamily A member 4)
